Set: Abnormal Immune Serum Protein Physiology MP:0002723
Species: Mus musculus
Database: Enrichr library MGI Mammalian Phenotype Level 4 2024
Set type: genes associated with a phenotype
Resource: http://www.informatics.jax.org/

Genes (16):
Apoe, Ccr2, Clec4d, Lbp, Icosl, Ighm, Il2rg, Il4ra, Lat, Lta, Man2a1, Rhbdf2, Stat6, Tbxa2r, Tcirg1, Vav1
